Disease: invasive lobular carcinoma
Species: Danio rerio
Database: Alliance of Genome Resources disease annotations
Description: A breast lobular carcinoma that is characterized by infiltration into the tissue of the breast outside of the lobule where it originated.
Identifier: DOID:3457
Synonyms: infiltrating lobular carcinoma; invasive lobular breast carcinoma
Parent terms: is a breast lobular carcinoma
Evidence codes: IEA electronic annotation

Associated genes (14):
- cdh1 (cadherin 1, type 1, E-cadherin (epithelial)): marker via orthology, IEA based on CDH1 (Hsa)
- ccnd2b (cyclin D2, b): implicated via orthology, IEA based on CCND2 (Hsa)
- ctnna1 (catenin alpha 1): marker via orthology, IEA based on CTNNA1 (Hsa)
- cd44b (CD44 molecule (IN blood group) b): implicated via orthology, IEA based on CD44 (Hsa)
- si:dkey-30c15.12 (si:dkey-30c15.12): marker via orthology, IEA based on CDH1 (Hsa)
- ccnd1 (cyclin D1): implicated via orthology, IEA based on CCND1 (Hsa)
- faslg (Fas ligand (TNF superfamily, member 6)): marker via orthology, IEA based on FASLG (Hsa)
- ccnd2a (cyclin D2, a): implicated via orthology, IEA based on CCND2 (Hsa)
- cd44a (CD44 molecule (IN blood group) a): implicated via orthology, IEA based on CD44 (Hsa)
- erbb2 (erb-b2 receptor tyrosine kinase 2): marker via orthology, IEA based on ERBB2 (Hsa)
- ctnnb2 (catenin, beta 2): marker via orthology, IEA based on CTNNB1 (Hsa)
- ctnnb1 (catenin beta 1): marker via orthology, IEA based on CTNNB1 (Hsa)
- stat5b (signal transducer and activator of transcription 5b): marker via orthology, IEA based on STAT5A (Hsa)
- stat5a (signal transducer and activator of transcription 5a): marker via orthology, IEA based on STAT5A (Hsa)
